positive regulation of MAP kinase activity (GO:0043406)
Caenorhabditis elegans, WormEnrichr library GO Biological Process 2018

Set type: genes annotated to a Gene Ontology biological process

Genes (20):
dlk-1, sek-4, C01C4.3, jkk-1, kin-18, sek-3, nsy-1, sek-6, oma-1, fem-3, mek-2, sek-1, mkk-4, tir-1, wrm-1, mek-1, sek-5, oma-2, B0198.3, mes-1
